# GSK3B (glycogen synthase kinase 3 beta)

Organism: Homo sapiens
Source: KEA3, Cheng.PPI library
Content: binding partners compiled by Cheng and colleagues

Interacting proteins (225):
NIN, RPF2, UBR1, BCL3, NFE2L2, FIBP, PIM2, EIF4EBP1, IGSF21, WSB1, UBR5, MDM2, PXN, SGK1, CIITA, DPYSL2, OGT, TLE1, DNAJC13, VTA1, CDK5, MYCN, CEBPB, STRAP, MASP1,
MAP1B, PRKCZ, MED24, ATRX, DYNC1I1, FEN1, GSKIP, TPPP, GNB2, H1-6, PRKAR2A, ATF3, AR, MAPT, COPS5, LRP6, ACLY, RASSF1, ZFPM1, RXRA, AKT2, EEF1A1, ILK, FKBP14, ELP1,
CDX2, DEFA1, NFKB1, RSU1, QPCTL, SPICE1, MSN, RCAN1, UFM1, ASRGL1, NRBP1, HSD17B4, FBXW7, EEF1G, NAT9, MTF2, IGF2BP1, GIPC1, ARRB1, TONSL, SNRNP70, MAP2K5, TAFAZZIN, KIAA1191, KIF5B,
DCTN2, AKT1, CHD3, LUC7L2, ZNF227, NOTCH1, MYOCD, SYNE4, RPS2, PSEN1, CTNNB1, BICD2, OGA, PRKCA, PFKFB4, DCTN3, PTK2, CCND1, MICAL1, MARK2, DDX20, DHX36, NOTCH3, CST6, DNM1L,
PTN, HSPA4, RPL36AL, UBE2D1, YBX1, CDH1, EFTUD2, SMARCA2, PPP2R5D, FOXO1, CSAD, TRAF2, MUC1, FIP1L1, EWSR1, TUBA1A, KRABD3, TOP2A, BRIX1, SMURF2, EIF2B5, DDX5, FBN3, CTSA, POLR2B,
RELB, PCM1, ENTPD6, UBXN6, CEBPZ, APC, ACTL6B, EPRS1, SAP30BP, FZD5, DNMT1, CTNND1, CREM, CENPB, SREBF1, IKBKG, FRAT1, SF3B1, TUBG1, AKAP11, ADAP1, DEAF1, GYS1, BICD1, VPS51,
CLEC3B, SNCAIP, XPNPEP1, SF3A1, NOTCH2, RELA, DNMT3L, ZNF746, TMEM44, LMO4, CREB1, DUSP9, GJB5, BZW2, DRC9, NSFL1C, PPP1R2, MCL1, DBI, AXIN1, ELAVL1, APP, CCNE1, MRTFA, GBP2,
SNAI1, E2F1, GPR39, GAPDH, ERG28, TP53, MYC, PHLPP1, SMAD3, SMYD2, ZHX1, SACK1D, DACT1, PRKCB, FUS, GEMIN4, XPO6, MID1IP1, FRAT2, AURKA, SLA, ANKRD6, SPTBN4, PMAIP1, BEX1,
ACSBG1, EPM2A, CEBPA, AXIN2, SMN1, TSC2, HDAC6, MITF, SGK3, KLF5, PRKACA, PTPN1, TMEM132A, UPF3A, PPARGC1A, BTRC, ATXN3, MTOR, BAG6, HSP90AA1, PPP1CA, RAI1, VIM, KHSRP, CABYR
